# positive regulation of pyruvate dehydrogenase activity (GO:1904184)

Organism: Mus musculus
Source: miEAA, GO Annotations indirect mature

microRNAs (9):
mmu-miR-106a-5p, mmu-miR-106b-5p, mmu-miR-17-5p, mmu-miR-20a-5p, mmu-miR-20b-5p, mmu-miR-290a-3p, mmu-miR-292a-3p, mmu-miR-467a-5p, mmu-miR-93-5p
